microRNA set: RP11-79D8.2
Species: Homo sapiens
Database: miEAA, NPInter mature

microRNAs (9):
- hsa-miR-4458
- hsa-miR-4500
- hsa-miR-186-3p
- hsa-miR-208a-3p
- hsa-miR-216a-3p
- hsa-miR-3681-3p
- hsa-miR-214-5p
- hsa-miR-96-5p
- hsa-miR-6835-3p
